Compound: PD034719
Species: Homo sapiens
Database: Probes & Drugs

Targets (4):
- FLT1 (fms related receptor tyrosine kinase 1): cellular pActivity 5.12
- FLT3 (fms related receptor tyrosine kinase 3): inhibitor; biochemical pActivity 6.46
- FLT4 (fms related receptor tyrosine kinase 4): cellular pActivity 5.12
- KDR (kinase insert domain receptor): biochemical pActivity 6.03
